GO term: interleukin-10 receptor complex
Species: Homo sapiens
Database: Gene Ontology annotations
Description: A protein complex that binds interleukin-10 (IL-10) and that consists of, at a minimum, a dimeric interleukin, an alpha and a beta chain as well as optional additional kinase subunits. The alpha chain binds IL-10 with high affinity and subsequently binds the common beta receptor chain that forms part of multiple interleukin receptors.
Identifier: GO:1905571
Synonyms: IL-10 receptor complex; IL-10-receptor complex; IL10 receptor complex; interleukin-10-receptor complex
Parent terms: is a signaling receptor complex
Aspect: cellular component
Evidence codes: IPI physical interaction

Genes annotated directly (3):
- IL10RA (interleukin 10 receptor subunit alpha): part of, IPI PMID:33737461
- IL10 (interleukin 10): part of, IPI PMID:33737461
- IL10RB (interleukin 10 receptor subunit beta): part of, IPI PMID:33737461
